Gene set: neuron projection membrane
Species: Homo sapiens
Database: Harmonizome dataset GO Cellular Component Annotations 2015
Description: The portion of the plasma membrane surrounding a neuron projection. (Gene Ontology, GO_0032589)
Link: http://amigo.geneontology.org/amigo/term/GO:0032589
Set type: cellular component

Genes (31):
- ADORA1 (adenosine A1 receptor)
- ANK1 (ankyrin 1)
- ATF4 (activating transcription factor 4)
- CNTNAP2 (contactin associated protein 2)
- DDN (dendrin)
- EPB41L3 (erythrocyte membrane protein band 4.1 like 3)
- GABARAPL1 (GABA type A receptor associated protein like 1)
- GABRG2 (gamma-aminobutyric acid type A receptor subunit gamma2)
- GPER1 (G protein-coupled estrogen receptor 1)
- GRIA1 (glutamate ionotropic receptor AMPA type subunit 1)
- GRIN1 (glutamate ionotropic receptor NMDA type subunit 1)
- ITGA8 (integrin subunit alpha 8)
- KCNB1 (potassium voltage-gated channel subfamily B member 1)
- KCNC1 (potassium voltage-gated channel subfamily C member 1)
- KCNC3 (potassium voltage-gated channel subfamily C member 3)
- KCNJ11 (potassium inwardly rectifying channel subfamily J member 11)
- LAMP5 (lysosome associated membrane protein 5)
- MAPK8IP3 (mitogen-activated protein kinase 8 interacting protein 3)
- MYO1D (myosin ID)
- OPRD1 (opioid receptor delta 1)
- OPRM1 (opioid receptor mu 1)
- PALM (paralemmin)
- ROBO1 (roundabout guidance receptor 1)
- ROBO2 (roundabout guidance receptor 2)
- SGCE (sarcoglycan epsilon)
- SHISA9 (shisa family member 9)
- SLC1A2 (solute carrier family 1 member 2)
- SPTBN1 (spectrin beta, non-erythrocytic 1)
- TACR3 (tachykinin receptor 3)
- TRPV1 (transient receptor potential cation channel subfamily V member 1)
- WLS (Wnt ligand secretion mediator)
